Organism: Homo sapiens
Source: Harmonizome dataset Kinase Library Tyrosine Kinome Atlas
Set type: kinase
Association: substrate-kinase associations from high-thorughput and low-thoroughput phosphoproteomics data
Measurement: protein expression by mass spectrometry

Genes (100):
ARHGEF15 UBE2E1 UBE2E3 UBE2E2 SIPA1L1 RPS29 LILRB1 ZCCHC3 PPBP MX2 DAPP1 AP1AR CKAP4 KAT2B LOC102725035 FHIT LSM14B ZNF169 RABGAP1L KAT2A ARHGEF16 GMPPA GTF2E1 ARRDC3 SCAF8
SLC6A8 TCF25 UBA7 RPL10A CYP19A1 RPL36AL CD300LB FCMR NFYA RFTN1 PTPRB VPS28 PCYOX1 STARD13 DOK3 FKBP6 EXPH5 LILRB2 RIOK1 ELP3 RPS16 SPECC1L BCAS2 PSME3IP1 PDCD4
UBASH3A N4BP2 TGFB1I1 CEP89 C9orf78 COG3 TWF1 GBF1 SNRNP200 RGS10 FBXO9 MFAP3L VCP UNG PBX2 SRCIN1 RGS14 CMPK1 NAALADL2 PCDH7 STING1 TEX2 NYAP2 TMEM181 KMT5A
DPH6 TAMALIN MUC16 AHCY HAVCR1 PTPRH CEP55 MCC PFAS KLC3 ATG2B UMPS IPCEF1 KAZN DHX30 EPB41 FCRL4 THOC2 FAM168A FCRL6 PUDP ARAP3 GEMIN8 CAPN2 ZNF512

Gene list: ETK
